ventral juxtacommissural pretectal nucleus
Mus musculus (genes given as human orthologs), Harmonizome dataset Allen Brain Atlas Adult Mouse Brain Tissue Gene Expression Profiles

Set type: tissue
Association: gene-tissue associations by differential expression of gene across tissues
Measurement: gene expression by in situ hybridization

High expression (252):
BTBD16 ZNF726 DDX4 OR2B11 SP1 TBC1D22A TTN PPIE FFAR3 TRPM1 DDX31 INSC SLCO4C1 IRF6 SV2A B3GAT3 KNTC1 TTPA PSD4 IL10 NUDT13 GPR20 SNAPC2 GSTCD ABCC8
ADAM17 SPINK1 PYGM UGDH GNRHR LRRCC1 OR52B4 PI15 TRNT1 SUPV3L1 KRTAP13-2 DSG4 ABCG8 CLDND2 CLMB TUBD1 PCGF5 BCL10 SERTAD3 PTPN11 VAMP4 KIZ CAPRIN2 ANG BATF3
RNASEH2B ST3GAL6 ATP2C1 GPT2 CAVIN4 GTSF1 TINF2 TLX1 SLFNL1 AJUBA RIBC1 H2AJ LIMK1 GLS2 PRC1 AGXT2 GRIN2D CTPS1 GCFC2 TDP2 FBXO9 C2CD4C MIA2 MS4A3 PPARA
SARS2 GPR160 H2BC7 NEUROG1 F2RL2 PLEKHA8 POPDC2 OR2AG1 TMPRSS3 MBNL1 ZNF560 AIRIM MRGBP OTOP3 TAS2R10 KANSL1L BBOF1 MINPP1 EPHA8 CUL9 ANO4 HILPDA LRR1 HTR2C INIP
MDH1 DUOX1 TMEM263 IL33 PLD5 RGS6 UPF3B CDH7 RBM39 OR1I1 FAM91A1 ADAM7 SNAPC5 CXCL6 CLCF1 RWDD4 HAS1 ZNF606 BTN2A2 MICOS10 STAG3 METTL15 PAQR5 PIGL RCAN2
RAD54L2 TRIM59 FBXL17 RFX6 ZNF175 CHORDC1 AGGF1 CFAP20DC SERPINB9 TUFM PIK3R6 TNC PITX2 RAB33B ACTRT3 SEMA3F OTX1 SLC46A3 PATE2 NELL1 TNFSF13 NRIP2 OLFM4 TMEM45B POC1B
DHX36 ALDH5A1 NPAS1 DDX11 CDH24 IGBP1 SHROOM4 MARCHF11 LLGL1 DNAJA2 TEKTL1 DNAAF19 SEMA4D SCN3A LOC100505767 RNF111 NAGLU HSF2BP CIB1 CCBE1 GALNT6 TCERG1 HCRTR2 ZSWIM5 UPK1A
NTAQ1 NBAS MAP3K14 BRI3BP USP42 ATR PBK TRMU MASTL MS4A8 NFKBIB IKZF4 MRM3 TRIM8 TBC1D14 ZNF205 ZDHHC17 KIRREL1 LBR EFCAB7 RGL2 DCP2 BCL7A UNC5B HES3
FOXH1 ADRA2B TIMM23 FGF23 NCAPG2 GMNC MPL HSD17B6 FAM81B SPINDOC FEZ2 FXYD3 POFUT1 IL17RC AMTN LOXL3 NKRF COL16A1 CSF2RA MED1 PPP1CB NR1D2 ERGIC2 FCRL1 CUBN
POLE MTMR2 UGT2A2 LTBP3 SLC12A5 ACTL7A INVS CDC5L AXDND1 GLP1R ERP27 PIGY AHR COX7A2L LTA4H GALNT4 ZNF566 SNX13 SLC45A4 TMEM87A RMDN2 OR4K5 DLL4 FANCL EPHB1
SMARCD2 RLN1

Low expression (210):
ROR1 IL16 MYH3 SNTA1 CNTF ZNF446 SPTB CEBPE LCLAT1 CRIPTO PCDH8 ADH1C SDCBP2 MOB1B FRG1 MYO1E PEX11G EGFL6 DPYD CTDSPL CEP152 HTR3A ZSWIM3 IL17F AQR
CLDN10 ATAD2 PRLHR CYP2C8 TMEM69 PRSS22 TTR LARP1 DMP1 ZDHHC18 OAS1 MFAP5 ACER1 FDXACB1 STK4 MTHFD1L SLC15A3 TNIP3 DPPA2 B3GNT7 C1orf74 SLC16A7 FKBP11 QPCT MAGT1
KRT31 WFDC9 MYOZ1 HEATR6 EPB41L5 RNF7 RSPO2 TOR1A TRMT9B POLI ESR2 FABP6 NEK5 KIF12 MGMT L3HYPDH STX2 SUSD3 CDH26 ORC5 BLOC1S3 LVRN GPR174 SLC4A11 TSPAN31
ZNF474 PIBF1 OR5I1 IGFBP1 CCN4 SLC44A3 ACTN4 EIF4ENIF1 FOXO1 PCDHAC1 FOXR1 ZNF354A PCDHGA3 YIPF7 PADI1 C8orf74 ZFAND5 FMO5 TBL1X GMDS SCAMP4 CPXCR1 OR5J2 CD86 MIOX
BTG3 HGFAC ACCS GSAP RBP4 ABHD2 PROC GPRC6A CFAP418 IRX4 NUAK1 PLAC1 S100A9 SSC4D CLHC1 ZDHHC19 CISD3 F2 FGF6 POP1 OTUB2 ZBP1 SLC68A1 NSMCE1 HBP1
AK9 BPIFB2 TM7SF2 OAS3 AHSG CST9L FXYD1 DNASE2 LRRC63 TMEM237 SLC35D1 NEK7 MATCAP1 BCORL1 PTPDC1 IL13RA1 CNTD1 TRIM27 PCDHGB1 ZDHHC13 LRRC72 TDRD3 GUCY2C SPAG16 PCK2
RAB23 TLR8 FBXO48 RNF139 ZBTB44 KRT84 LRRK2 MPIG6B C19orf25 CCDC80 CHLSN ZBTB22 MOV10L1 TBCK EIF2AK1 INSRR NR4A3 PPFIA2 MYBPC2 TIMD4 SGO1 REM2 C1orf56 HOXC5 USB1
KBTBD12 PLA2G10 DNAH2 ARL15 LAT2 FEZF1 ZNF672 TMEM267 NUFIP2 AMER3 STRA6 CASQ1 PNRC2 MCRS1 ANKK1 UGT2B17 CREB3L2 JMJD8 MTARC2 NIPSNAP3A RNF20 MOGAT1 QRICH1 POLR3G PRELP
CCDC154 SMAD6 OAS2 DKK1 SLC45A2 STAT4 H2AZ2 ASB11 NDP CPSF4L
